BAF-type complex (GO:0090544)
Drosophila melanogaster, FlyEnrichr library GO Cellular Component 2018

Set type: genes annotated to a Gene Ontology cellular component

Genes (12):
- Snr1 (Snf5-related 1)
- Bap111 (Brahma associated protein 111kD)
- Bap55 (Brahma associated protein 55kD)
- Act42A (Actin 42A)
- pont (pontin)
- Act5C (Actin 5C)
- Bap60 (Brahma associated protein 60kD)
- polybromo (polybromo)
- osa (osa)
- mor (moira)
- Bap170 (Brahma associated protein 170kD)
- brm (brahma)
